# long-chain fatty acyl-CoA binding

Organism: Canis lupus familiaris
Source: Gene Ontology annotations
Aspect: molecular function
Evidence codes: IEA electronic annotation

Binding to a long-chain fatty acyl-CoA, any derivative of coenzyme A in which the sulfhydryl group is in a thioester linkage with a long-chain fatty-acyl group. A long-chain fatty acid has an aliphatic tail containing 13 to 22 carbons.

Genes annotated directly: enables, IEA (4):
- PNPLA3 (patatin like phospholipase domain containing 3)
- ACOT7 (acyl-CoA thioesterase 7)
- SCP2 (sterol carrier protein 2)
- FABP1 (fatty acid binding protein 1)

Identifier: GO:0036042
Synonyms: long-chain fatty acyl-coenyme A binding
Parent terms: is a fatty-acyl-CoA binding
